ribonuclease III activity
Schizosaccharomyces pombe, Gene Ontology annotations

Catalysis of the endonucleolytic cleavage of RNA with 5'-phosphomonoesters and 3'-OH termini; makes two staggered cuts in both strands of dsRNA, leaving a 3' overhang of 2 nt.

Identifier: GO:0004525
Parent terms: is a RNA endonuclease activity producing 5'-phosphomonoesters, hydrolytic mechanism; is a double-stranded RNA-specific ribonuclease activity
Aspect: molecular function
Evidence codes: IBA biological aspect of ancestor; IDA direct assay; IEA electronic annotation

Genes annotated directly (4):
- dcr1 (dicer): enables, IDA PMID:12482946; IEA; IBA
- mrpl15 (mitochondrial 54S ribosomal protein mL57): enables, IEA
- mrpl3 (mitochondrial 54S ribosomal protein mL44): enables, IEA
- pac1 (double-strand-specific ribonuclease Pac1): enables, IDA PMID:18254616; IDA PMID:8710510; IDA (has input SO:0000209; part of RNA processing) PMID:9326493; IEA; 1 more
